# GO0005315 inorganic phosphate transmembrane transporter activity

Organism: Rattus norvegicus
Source: miEAA, miRWalk GO mature

microRNAs (2):
rno-miR-327 rno-miR-7a-5p
